3'-tRNA processing endoribonuclease activity
Arabidopsis thaliana, Gene Ontology annotations

Catalysis of the endonucleolytic cleavage of RNA, removing extra 3' nucleotides from tRNA precursor, generating 3' termini of tRNAs. A 3'-hydroxy group is left at the tRNA terminus and a 5'-phosphoryl group is left at the trailer molecule.

Identifier: GO:0042781
Synonyms: 3' tRNA processing endoribonuclease activity; 3' tRNase activity; tRNA 3' endonuclease activity
Parent terms: is a tRNA-specific ribonuclease activity; is a RNA endonuclease activity producing 5'-phosphomonoesters, hydrolytic mechanism
Aspect: molecular function
Evidence codes: EXP inferred from experiment; IBA biological aspect of ancestor; IDA direct assay; IEA electronic annotation

Genes annotated directly (4):
- TRZ4 (tRNAse Z4): enables, IDA PMID:19411372; IEA; IBA
- CPZ (Metallo-hydrolase/oxidoreductase superfamily protein): enables, IDA PMID:12032089; IDA PMID:19411372; IEA; IBA
- TRZ3 (tRNAse Z3): enables, IDA PMID:19411372; IEA; IBA
- TRZ1 (tRNAse Z1): enables, IDA PMID:12032089; EXP PMID:16118225; IDA PMID:19411372; IEA; 1 more
